# Golgi vesicle budding

Organism: Bos taurus
Source: Gene Ontology annotations
Aspect: biological process
Evidence codes: IBA biological aspect of ancestor; IEA electronic annotation

The evagination of the Golgi membrane, resulting in formation of a vesicle.

Genes annotated directly (2):
- MYO18A (myosin XVIIIA): involved in, IEA
- GOLPH3L (golgi phosphoprotein 3 like): involved in, IBA

Further genes annotated to more specific terms (3):
ARFGAP2, ARFGAP3, TMED9

Identifier: GO:0048194
Synonyms: Golgi-derived vesicle budding
Parent terms: is a vesicle budding from membrane; part of Golgi vesicle transport
Child terms with annotated genes: Golgi transport vesicle coating (3)
